# Friedreich Ataxia

Organism: Homo sapiens
Source: Enrichr library DisGeNET
Set type: genes associated with a disease
Resource: https://www.disgenet.org

Genes (51):
- HDAC3 (histone deacetylase 3)
- NCF2 (neutrophil cytosolic factor 2)
- AGTR1 (angiotensin II receptor type 1)
- HFE (homeostatic iron regulator)
- TTPA (alpha tocopherol transfer protein)
- LY6E (lymphocyte antigen 6 family member E)
- CRTC1 (CREB regulated transcription coactivator 1)
- DLD (dihydrolipoamide dehydrogenase)
- CASP3 (caspase 3)
- SETX (senataxin)
- PPARGC1A (PPARG coactivator 1 alpha)
- GAA (alpha glucosidase)
- JPH3 (junctophilin 3)
- PDLIM1 (PDZ and LIM domain 1)
- KCNC3 (potassium voltage-gated channel subfamily C member 3)
- CIRSR (corepressor of RBPJ and splicing regulator)
- GPAA1 (glycosylphosphatidylinositol anchor attachment 1)
- NFE2L1 (NFE2 like bZIP transcription factor 1)
- TNNT2 (troponin T2, cardiac type)
- APTX (aprataxin)
- CTCFL (CCCTC-binding factor like)
- EPO (erythropoietin)
- FXN (frataxin)
- PPP2R2B (protein phosphatase 2 regulatory subunit Bbeta)
- ATXN3 (ataxin 3)
- GABPA (GA binding protein transcription factor subunit alpha)
- MIR155 (microRNA 155)
- ISCU (iron-sulfur cluster assembly enzyme)
- PPARG (peroxisome proliferator activated receptor gamma)
- TFRC (transferrin receptor)
- FTMT (ferritin mitochondrial)
- CTCF (CCCTC-binding factor)
- ATXN10 (ataxin 10)
- PTGS2 (prostaglandin-endoperoxide synthase 2)
- KCNJ5 (potassium inwardly rectifying channel subfamily J member 5)
- VTRNA2-1 (vault RNA 2-1)
- IFNB1 (interferon beta 1)
- NFE2L2 (NFE2 like bZIP transcription factor 2)
- APOA1 (apolipoprotein A1)
- NRF1 (nuclear respiratory factor 1)
- PIP5K1B (phosphatidylinositol-4-phosphate 5-kinase type 1 beta)
- ATXN2 (ataxin 2)
- COG5 (component of oligomeric golgi complex 5)
- ATXN1 (ataxin 1)
- TJP2 (tight junction protein 2)
- GLRX5 (glutaredoxin 5)
- IFNG (interferon gamma)
- SRF (serum response factor)
- PDYN (prodynorphin)
- TFPI (tissue factor pathway inhibitor)
- ATN1 (atrophin 1)
